Compounds and their targets, DGIdb
Organism: Homo sapiens
Each line gives the genes, then the name.

ITGA2B (inhibitor; ChEMBL); ITGB3 (inhibitor; ChEMBL) -> TIROFIBAN HYDROCHLORIDE
ITGA3 (GuideToPharmacology) -> PEPTIDE LIGAND 2 [PMID: 19055415]
ITGA4 (TTD) -> ELND-002
ITGA4 (TTD) -> BIO1211
ITGA4 (TTD) -> ELND-004
ITGA4 (TTD); ITGB7 (TTD) -> Vedolizmab
ITGA4 (TTD); ITGB7 (TTD) -> PTG-100
ITGA4 (antibody, inhibitor; ChEMBL, GuideToPharmacology, TEND, TTD, TdgClinicalTrial); ITGB7 (inhibitor; ChEMBL); ITGB1 (inhibitor; ChEMBL) -> NATALIZUMAB
ITGA4 (antibody, inhibitor; ChEMBL, GuideToPharmacology, TTD); ITGB7 (inhibitor; ChEMBL, TTD) -> ABRILUMAB
ITGA4 (inhibitor; ChEMBL) -> UCB-1184197
ITGA4 (inhibitor; ChEMBL, GuideToPharmacology, TdgClinicalTrial); ITGB1 (inhibitor; ChEMBL, TdgClinicalTrial); ITGB7 (inhibitor; ChEMBL) -> FIRATEGRAST
ITGA4 (inhibitor; ChEMBL, TdgClinicalTrial); ITGB7 (inhibitor; ChEMBL, TdgClinicalTrial) -> VEDOLIZUMAB
ITGA4 (inhibitor; GuideToPharmacology) -> VALATEGRAST
ITGA4 (inhibitor; GuideToPharmacology) -> CAROTEGRAST METHYL
ITGA4 (inhibitor; GuideToPharmacology) -> ZAURATEGRAST
ITGA4 (inhibitor; GuideToPharmacology) -> CAROTEGRAST
ITGA5 (TTD, TdgClinicalTrial); ITGB1 (TTD, TdgClinicalTrial) -> JSM 6427
ITGA5 (TdgClinicalTrial); ITGB1 (TdgClinicalTrial) -> F200
ITGA9 (GuideToPharmacology) -> SVEP1
ITGA9 (inhibitor; GuideToPharmacology) -> BOP
ITGAL (DTC) -> CASEARINONE A
ITGAL (DTC) -> CASEARINONE B
ITGAL (DTC) -> CASEARINOL B
ITGAL (NCI); CCL18 (NCI) -> RECOMBINANT MACROPHAGE INFLAMMATORY PROTEIN-1 ALPHA
ITGAL (TTD) -> Cytolin
ITGAL (TdgClinicalTrial) -> CYTOLIN
ITGAL (antibody, inhibitor; ChEMBL, GuideToPharmacology); ITGB2 (antibody, inhibitor; ChEMBL, GuideToPharmacology); ITGAM (inhibitor; ChEMBL) -> ROVELIZUMAB
ITGAL (antibody, inhibitor; ChEMBL, GuideToPharmacology, TEND, TTD, TdgClinicalTrial); ITGB2 (inhibitor; ChEMBL) -> EFALIZUMAB
ITGAL (inhibitor; ChEMBL) -> ODULIMOMAB
ITGAL (inhibitor; GuideToPharmacology) -> BI-1950
ITGAL (inhibitor; GuideToPharmacology) -> BIRT 377
ITGAV (TdgClinicalTrial); ITGB1 (antibody, inhibitor; ChEMBL, TALC, TdgClinicalTrial); ITGA5 (antibody, inhibitor; ChEMBL, GuideToPharmacology, TALC) -> VOLOCIXIMAB
ITGAV (binder; ChEMBL, TTD) -> IMGN-388
ITGAV (inhibitor; ChEMBL); ITGB6 (inhibitor; ChEMBL) -> STX-100
ITGAV (inhibitor; GuideToPharmacology) -> GSK3008348
ITGAV (inhibitor; GuideToPharmacology) -> BEXOTEGRAST
ITGAV (inhibitor; GuideToPharmacology) -> MK-0429
ITGAV (inhibitor; TALC); ITGB3 (inhibitor; TALC) -> L-000845704
ITGB1 (TTD) -> 131I-radretumab
ITGB1 (TdgClinicalTrial); ITGA4 (TdgClinicalTrial) -> ATL1102
